Organism: Mus musculus
Source: Mouse Genome Informatics, Mammalian Phenotype annotations of single-gene genotypes

Genes whose perturbation gives this phenotype (5):
- E330023G01Rik (RIKEN cDNA E330023G01 gene): E330023G01Rik<Tn(pb-Act-RFP)1.1Zhu>/E330023G01Rik<Tn(pb-Act-RFP)1.1Zhu> PMID:24565867
- Foxn3 (forkhead box N3): Foxn3<Gt(XE749)Byg>/Foxn3<Gt(XE749)Byg> PMID:20691664
- Npr2 (natriuretic peptide receptor 2): Npr2<tm1Gar>/Npr2<tm1Gar> PMID:15572448
- Wwp2 (WW domain containing E3 ubiquitin protein ligase 2): Wwp2<Gt(HMA140)Byg>/Wwp2<Gt(HMA140)Byg> PMID:21170031
- Zmpste24 (zinc metallopeptidase, STE24): Zmpste24<tm1Sgy>/Zmpste24<tm1Sgy> PMID:12235369

Phenotype: long lower incisors
increased length or overgrowth of the lower set of long teeth that are the most anterior and prominent in the jaw
Identifier: MP:0030082
Synonyms: increased lower incisor length; increased mandibular incisor length; long mandibular incisors; overgrown lower incisors; overgrown mandibular incisors
Parent terms: is a long incisors; is a abnormal lower incisor morphology
